Cryptococcus bacillisporus: curated Gene Ontology annotations
Source: UniProt-GOA
Evidence codes: IDA direct assay; IMP mutant phenotype; ISS sequence or structural similarity

Golgi membrane (cellular component, GO:0000139)
- ATG9 (Autophagy-related protein 9): located in, ISS

cytoplasm (cellular component, GO:0005737)
- SOD1 (Superoxide dismutase [Cu-Zn]): located in, ISS

cytoplasmic vesicle membrane (cellular component, GO:0030659)
- ATG9: located in, ISS

endoplasmic reticulum membrane (cellular component, GO:0005789)
- ATG9: located in, ISS

phagophore assembly site membrane (cellular component, GO:0034045)
- ATG9: located in, ISS

alpha,alpha-trehalose-phosphate synthase (UDP-forming) activity (molecular function, GO:0003825)
- TPS1 (alpha,alpha-trehalose-phosphate synthase (UDP-forming)): enables, IMP PMID:19651856

superoxide dismutase activity (molecular function, GO:0004784)
- SOD1: enables, ISS

trehalose-phosphatase activity (molecular function, GO:0004805)
- TPS2 (Trehalose 6-P phosphatase): enables, IDA PMID:19651856
